# abnormal pigmentation pattern

Organism: Mus musculus
Source: Mouse Genome Informatics, Mammalian Phenotype annotations of single-gene genotypes

hair and/or skin coloration shows specific and consistent deviations from an expected display

Genes whose perturbation gives this phenotype (1):
- Ednrb (endothelin receptor type B): Ednrb<s-l>/Ednrb<s-l> PMID:5917257; Ednrb<s-l>/Ednrb<s-l> PMID:8041763

Identifier: MP:0011494
Parent terms: is a pigmentation phenotype
